Organism: Homo sapiens
Source: ChEA3 tissue library, other lower GI
Content: genes co-expressed with the factor in samples of this tissue

Co-expressed genes (300):
FAM43B CNPY4 ZNF2 MAP4K1 SARDH PINLYP SEC14L3 AC027612.6 DNAJC18 FBLN7 GPX7 NACAD RP11-229M1.2 RABEPK RBMX2 CCDC59 C9orf85 CFAP36 HMGXB4 ZNF425 TLE4 TRIAP1 FKBP7 SLC25A26 COMMD3-BMI1
TMEM14A TIMM9 RPLP1 ALKBH2 RPL35A SNAPC2 LSM10 LRRC42 TMEM60 A1BG ATOX1 MED30 HAGHL MRPL44 ARMCX5 TCEA2 PEMT CMC2 USE1 SNHG32 THAP8 DDAH2 METAP1D CUEDC2 FXYD1
RP11-402J6.3 LDOC1 RTN2 DCTN3 EDARADD FAM86C2P RPL10P14 CAMLG RPP25L SERF1B TMEM42 MAGEH1 KLK6 RPL13AP3 IFT38 EBF1 PMS2P4 MRPS18B PFDN4 CHCHD6 ARL10 BRF2 DNAJC19 RPA4 CAMTA1
IFITM2 MED10 ISY1 LYAR HCFC1R1 POU2AF3 CMSS1 RPLP2 EVA1B BORCS7 SGF29 FSAF1 CTD-2651B20.2 NDUFAF2 AKR1B1 TP53TG3C COMMD6 MRPL9 NGF LY6G6C LSM5 VMA22 NRM CCR10 PCGF1
GPATCH11 COX7A1 NEFH RP11-231P20.6 TOE1 NUFIP1 RP4-583P15.14 SNRPB2 SLC19A1 LYRM4 RPS15A WWOX RP11-80H18.3 HOXA10 CKLF ASPHD1 SNRPE LINC02572 TMED1 RPS27 RP11-348H3.2 GAPDHP31 TATDN1 C12orf57 MRPL32
RP11-196G11.1 CARD16 STX8 AVPI1 CAVIN3 FIZ1 TMA16 RWDD1 PAGE4 EIF2B3 SPAG16 IFI27L2 C14orf119 TMEM14B PRAF2 TMEM14C RPS27L TSFM DUSP15 RP11-436J20.1 FXYD5 RP11-613M10.8 SRRM3 JOSD2 PARP2
ZSWIM7 ZNHIT3 POLR3GL ARL2 RPL34 IFITM3 MAMSTR NPM3 UBE2NP1 TFPT SARNP PROCR IPO7P1 CPT1C COPS9 RPS8 RP11-651P23.2 UBL7 TCEANC2 F10 YAE1 TMSB15B GTPBP8 MAGOH BDP1P
RPL23AP61 SYN1 ADPRM CLEC11A CYB5R2 COX6C ZMAT5 ING4 HIGD2A EMP3 RP11-452K12.6 STMN3 MRPL17 THG1L RPS29 IFITM5 SLC7A6OS UQCC2 ASIP HIRIP3 RADIL TCEAL7 ADISSP KHDC1 FAM86GP
ESS2 MAP7D3 BCKDHA TMSB4XP4 DNAJC4 DNAJC30 LAGE3 BEX4 SWI5 MSL3B TMEM39B RFT1 TMEM161A LSM2 NMT2 PIN1 TCEAL9 SYNGR1 MRPS6 BEX3 CFC1 SYNGR4 NAP1L1P1 FUOM ACTG1P24
TOMM6 MEAF6 TAF11 WBP4 EIF3LP3 RAMP1 RP11-621K7.1 LDAF1 NBDY RPL24P4 NDUFS4 TMEM11 ARB2A RAB24 UXT ZNF581 KATNA1 FCGR2A C18ORF21 FKBP11 RRP7BP PALM SMNDC1 RTL8A EIF3K
SOX15 ANXA2R ACTG1P19 RPL13AP2 FIBP RP11-1016B18.1 NSA2 SNCB OAZ2 ELOF1 PET117 JAGN1 MRPL48 PRR3 CDKN2C POLR2F LYRM9 YBEY RPP30 NIFK RPS3AP43 ATG10 STX10 TMEM204 RHNO1
ZNF830 VAMP5 PHAX TPRKB IFITM1 PAM16 AC016739.2 UBOX5 EMC7 NDUFB6 PTN CTD-2006C1.10 CCDC51 SNAP47 EEF1AKMT1 UBXN1 RAMP2 COMMD1 PFDN5 SYTL4 DTX1 TCEAL1 FDX2 FRG1HP ACAD9

Transcription factor: DPF1 (double PHD fingers 1)
